ZNF581 (zinc finger protein 581)
Homo sapiens, ChEA3 tissue library, innate immunity

Content: genes co-expressed with the factor in samples of this tissue

Co-expressed genes (300):
ALKBH7, ACOT8, RPS5, PGLS, MRPS12, RPL18, ZNF32, FAU, AC012314.1, AC012314.2, AC012314.3, AC012314.4, AC012314.5, AC012314.6, LSM7, COA3, AIP, PEX16, WDR83OS, MRPL55, ECSIT, APRT, BOLA1, RPSAP9, SF3B5,
NDUFB7, FIBP, SNRPD2, RPS16, MRPL11, ZNF524, ATP5IF1, RPS28P7, NDUFS7, NAA38, POLR1D, NDUFB10, NMRAL1, COX14, MPG, RPL12P33, ATP5MC2, RPL32P29, HIGD2A, POLR1H, NDUFA11, LSM10, DDT, DCTN3, MRPS11,
GFUS, FCRL4, EIF3K, SLX1A, UBL7, EIF3G, SIVA1, MRPL53, MRPS18A, NT5C, CLPP, PSMB10, RABAC1, TMEM256, DGCR6L, POP7, NSMCE1, TSTD1, PSMB3, PTRHD1, IGBP1, MICOS13, SSNA1, POLR2I, KLK1,
SIGIRR, TIMM10, PARD6A, MRPS21, VPS28, ATP5PO, NCR3, MRPL43, MRPS34, DDX28, EEF1D, NME3, RPS12, MTFP1, RPS15, SNRNP25, LAMTOR4, NDUFA2, NDUFB11, DALRD3, CUTA, NXT1, PPCDC, C19orf48P, MGMT,
RANGRF, SCAND1, ELOF1, TRAPPC2L, PUSL1, MRPL28, NAA10, DUS2, TMEM191A, HSD17B10, ATP5MC1, RPSA2, EXOSC4, RFXANK, AURKAIP1, ZDHHC12, SELENOH, CHCHD5, RPL29, ELP5, RPL31, RP11-572P18.1, POLR2G, IGKV1-5, TMEM256-PLSCR3,
DGUOK, DNAJC19P9, NRM, LCN10, MED16, TMEM219, PPIAP22, NOSIP, ROMO1, SNRPEP2, RNF181, TIMM13, AC005480.1, MRPL54, CTD-2192J16.15, TRAPPC6A, MPST, IGLV7-43, ELP6, IGLV3-9, KRTCAP2, RPL37P23, RPL13, NUBP2, SS18L2,
MRPS15, GMFG, C11orf98, OXLD1, UQCC3, MRPL14, POLR2J, STOML2, STK16, CIB1, XTBD1, SNU13, FBXL15, ATP5F1D, GEMIN7, NAPRT, PEF1, IGHV3-49, GSTP1, TRAPPC5, CR2, NHP2, UQCRQ, IGKV1D-39, RPS14,
CCDC167, B9D2, NDUFAB1, RNASEH2C, NPM3, CENPM, RP3-469D22.1, TOMM7, COX4I1, RPS18, COPE, HAUS7, COX8A, ARL2, NUDT22, TXN2, ERGIC3, OTUB1, COX7C, COX6B1, MRPL21, YDJC, SWI5, PSMB1, RPP21,
EXOSC1, MRPL20, IGLV8-61, TIMM17B, LRRC75A, IGLC3, PSMG3, NUDT1, MRPS2, SCNM1, GUK1, GPS1, BABAM1, RPS3P6, TARBP2, ATRAID, BAD, TEN1, RPSAP61, UROD, RPS15AP38, IGHV4-4, TMEM160, TRNAU1AP, NDUFS3,
DNPH1, IGLC7, ELOB, SUPT4H1, RP11-159H3.1, ZNF511, CYB561D2, IGLV3-25, TOMM22, PIH1D1, CTD-2666L21.3, RP11-483K5.2, UQCR11, RPS10, POLL, RPLP2, ARL6IP4, NDUFS8, MIEN1, RPS12P26, ARF5, MRPL36, PSMB4, RPP25L, SSR4,
PSMB6, ZSWIM7, IGLV3-21, POLR2F, RP11-85G20.1, RACK1, THYN1, AP003419.11, MRPL27, SMDT1, RPL8, ETHE1, PQBP1, COMMD1, IGLV1-36, RPL13A, MRM3, ZNRD2, ANAPC11, RP11-366M4.1, ISOC2, MDP1, IGHV1-46, BLOC1S1, RPS3,
ZNF593, IGLV3-19, EMC6, SLC39A3, CIAO2B, DPM3, RP11-179H18.5, TNFRSF17, RPA3, CYC1, JAGN1, EIF6, UFC1, DUSP23, FIS1, IGLV5-37, RPL12P12, RP11-941H19.2, JOSD2, TMEM205, SMIM29, SMIM20, UQCRFS1, MRPL38, COX5A
